Organism: Mus musculus
Source: miEAA, miRTarBase mature

microRNAs (4):
- mmu-miR-3473c
- mmu-miR-494-3p
- mmu-miR-875-3p
- mmu-miR-136-5p

microRNA set: Olig3
